GO term: UCA codon-amino acid adaptor activity
Species: Candida albicans SC5314
Database: Gene Ontology annotations
Description: A triplet codon-amino acid adaptor activity that recognizes a UCA codon.
Identifier: GO:0033407
Synonyms: TCA codon-amino acid adaptor activity
Parent terms: is a triplet codon-amino acid adaptor activity
Aspect: molecular function
Evidence codes: ISM sequence model; ISS sequence or structural similarity

Genes annotated directly (4):
- tS(UGA)3 (tRNA-Ser): enables, ISM PMID:9023104
- tS(UGA)2 (tRNA-Ser): enables, ISM PMID:9023104
- tS(UGA)4mt: enables, ISM PMID:9023104; ISS PMID:15449175
- tS(UGA)1 (tRNA-Ser): enables, ISM PMID:9023104
